Transcription factor: FOXP3 (forkhead box P3)
Species: Homo sapiens
Database: ChEA3 tissue library, liver
Content: genes co-expressed with the factor in samples of this tissue

Co-expressed genes (300):
FNDC5, APBB3, SLC51A, TCEA2, ZNF541, IGSF23, GRAMD4P7, TCAP, CA14, SPACA1, PALMD, PFKFB1, CCDC187, LRRC20, SELENBP1, SMR3A, ABCG5, CR392000.1, PAGE4, DBNDD1, CES2, MTND6P3, RXRG, AC007326.12, RANBP10,
CRYAA, SLC17A4, MTCO1P2, ABCB4, IL31, RP11-54C4.2, APBA1, RP11-337C18.4, CLDN14, GOLGA8CP, CTD-2054N24.1, LRRC43, MYCL, GOLGA6D, GDNF, RP11-12P19.2, HDAC6, FRMPD1, SHISA4, GRHPR, NR0B2, STAP2, ZDHHC19, DHRS1, F12,
TMPRSS6, CTSZ, SPATA21, MFSD2A, SHTN1, ABCB11, AMY2B, TMCO6, TRABD2B, PCK2, TRIM26, NDRG2, ATXN7L1, RTP3, GPR153, MNS1, ERAS, EPHA1, UROC1, RP13-444K19.1, MTCO2P22, FTCD, DEFB132, ELOVL2, ACTN2,
RGSL1, KNG1, SLFNL1, SULT1A2, FETUB, PROZ, SEC14L2, RP11-124G5.1, UPP2, CYP2A13, GCGR, BMERB1, AP000936.5, TST, CH507-152C13.3, KB-1090H4.2, NECAB2, CRY2, CYP4F12, SELENOO, SIRT5, HMCN2, SSBP3, CTAGE4, GLYCTK,
CD14, SLC51B, FAM47E-STBD1, OGDHL, DAO, SS18L1, FGGY, MROH7-TTC4, ANO1, PROC, RP11-216P16.4, AGXT, RP11-326A19.5, MAP3K13, ADHFE1, ATOX1, C1QL1P1, ETNK2, GPT2, ACSF2, LIMS2, SLC6A12, NEK3, SLC38A3, AC104534.3,
ESPN, RP11-283C24.2, PRODH2, NAT8, ADAMTSL4, SERPINC1, CRYL1, A1BG, NAGS, ATP2B2, VXN, FHIP1B, TCP10L, AC012354.8, TPPP2, SPP2, SLC46A3, CHEK2, SLC10A1, MT-ATP6, BDH1, OSGIN1, ARHGEF10L, ABCG8, CYP4V2,
ZBTB18, TMEM178A, PRR18, DHRS3, TTC31, SLC66A2, HAGH, SDSL, BPHL, AQP9, SPSB3, POU5F1, DELE1, CIART, VAMP5, TDRD10, CYP27A1, RP11-94D20.1, TRPV1, COQ10A, DOC2GP, HPN, AOX3P, PARP3, CYP8B1,
SLC27A5, SLC6A1, RP11-435I3.1, PITPNM2, MST1L, FAAH, RP11-497J7.2, TMEM25, C19orf12, CLUHP3, FMO3, RP11-134F2.7, ZNF513, CYP2A6, TMEM82, SERPINA4, CGNL1, NR1H3, NIT1, OAF, RP11-549A6.1, ABHD14B, GCAT, SERPINA6, CH25H,
TMEM205, RP11-203F10.1, SLC22A7, CASP16P, CHD5, UBXN10, HMGB3P10, SH3GL3, AP001331.1, EXOC3L4, TRMT112P4, KLF15, ASGR2, EPHX1, RAPSN, ACSM2A, MROH7, PLA2G6, HPS3, TENM1, PYROXD2, AZGP1P1, RHOU, UPB1, LRP5L,
KRT222, GPLD1, PHAF1, NUDT8, LCN12, OXER1, IFNLR1, SLCO2B1, SDC1, TUT1, TUBE1, DSG1, HDHD3, NBPF11, GOLGA6L4, ACY3, ABCC6P1, THNSL2, SMPX, IRF9, F7, RAB26, ALDH1A1, SORBS2, SPOUT1,
APOL3, ACOX2, UGT1A8, CTSLP1, ZNF788P, HJV, CYP2D6, IL32, TPCN2, GPT, SLC7A9, MT1B, SHB, ZBTB48, CES3, PHB1P11, IFI27, ANXA6, CES4A, CIMAP1B, GSDMB, RP11-598D12.2, DIO1, FUOM, IL11RA,
MYORG, ACNATP, LTO1P1, BST2, PTMS, RHOXF1, BANF1P2, CCL15-CCL14, MUM1, HEY2, TOMM40L, CTNNA2, ABCC6, GALM, TTC38, RP11-370I10.4, ITIH3, CHPT1, FXYD1, GPRC5C, NBPF12, AC104451.2, MGST2, TM7SF2, RNF138P2
